myeloid cell apoptotic process
Homo sapiens, Gene Ontology annotations

Any apoptotic process in a myeloid cell, a cell of the monocyte, granulocyte, mast cell, megakaryocyte, or erythroid lineage.

Identifier: GO:0033028
Synonyms: apoptosis of myeloid cells
Parent terms: is a apoptotic process
Child terms with annotated genes: neutrophil apoptotic process (2); macrophage apoptotic process (3)
Aspect: biological process
Evidence codes: IEA electronic annotation

Genes annotated directly (1):
- BAP1 (BRCA1 associated deubiquitinase 1): involved in, IEA

Further genes annotated to more specific terms (5):
IL6, PLEKHO2, IRF3, CTSL, HCAR2
